Organism: Homo sapiens
Source: miEAA, NPInter mature

microRNAs (15):
- hsa-miR-1207-3p
- hsa-miR-1267
- hsa-miR-1271-5p
- hsa-miR-1914-3p
- hsa-miR-3171
- hsa-miR-328-3p
- hsa-miR-342-3p
- hsa-miR-450b-3p
- hsa-miR-489-3p
- hsa-miR-583
- hsa-miR-638
- hsa-miR-653-5p
- hsa-miR-760
- hsa-miR-769-3p
- hsa-miR-96-3p

microRNA set: MYOM3
